# LINC01908

Organism: Homo sapiens
Source: Enrichr library lncHUB lncRNA Co-Expression
Set type: genes whose expression correlates most with the named gene across public RNA-seq samples
Resource: https://amp.pharm.mssm.edu/lnchub/

Genes (100):
- CFAP97D2 (CFAP97 domain containing 2)
- VWA3B (von Willebrand factor A domain containing 3B)
- SPMIP6 (sperm microtubule inner protein 6)
- PRSS54 (serine protease 54)
- HYDIN (HYDIN axonemal central pair apparatus protein)
- CFAP144 (cilia and flagella associated protein 144)
- TMEM212 (transmembrane protein 212)
- CFAP299 (cilia and flagella associated protein 299)
- AKAP14 (A-kinase anchoring protein 14)
- MORN5 (MORN repeat containing 5)
- CFAP77 (cilia and flagella associated protein 77)
- ECT2L (epithelial cell transforming 2 like)
- CFAP141 (cilia and flagella associated protein 141)
- ZMYND10 (zinc finger MYND-type containing 10)
- TMEM232 (transmembrane protein 232)
- DCDC2B (doublecortin domain containing 2B)
- CCDC17 (coiled-coil domain containing 17)
- DNAAF8 (dynein axonemal assembly factor 8)
- DRC3 (dynein regulatory complex subunit 3)
- CFAP263 (cilia and flagella associated protein 263)
- DNAAF1 (dynein axonemal assembly factor 1)
- DNAH9 (dynein axonemal heavy chain 9)
- LRRC71 (leucine rich repeat containing 71)
- CATSPERD (catsper channel auxiliary subunit delta)
- ZNF474 (zinc finger protein 474)
- STOML3 (stomatin like 3)
- CFAP161 (cilia and flagella associated protein 161)
- ADGB (androglobin)
- TPPP3 (tubulin polymerization promoting protein family member 3)
- CIMAP3 (ciliary microtubule associated protein 3)
- CDHR4 (cadherin related family member 4)
- LRRC43 (leucine rich repeat containing 43)
- TEKT1 (tektin 1)
- FAM216B (family with sequence similarity 216 member B)
- DNAAF6 (dynein axonemal assembly factor 6)
- DNAI4 (dynein axonemal intermediate chain 4)
- LRRC18 (leucine rich repeat containing 18)
- CFAP52 (cilia and flagella associated protein 52)
- ODAD4 (outer dynein arm docking complex subunit 4)
- EFHB (EF-hand domain family member B)
- MROH9 (maestro heat like repeat family member 9)
- FAM81B (family with sequence similarity 81 member B)
- RSPH1 (radial spoke head component 1)
- ENKUR (enkurin, TRPC channel interacting protein)
- CFAP57 (cilia and flagella associated protein 57)
- RP1 (RP1 axonemal microtubule associated)
- SNTN (sentan, cilia apical structure protein)
- CLXN (calaxin)
- RSPH4A (radial spoke head component 4A)
- APOBEC4 (apolipoprotein B mRNA editing enzyme catalytic polypeptide like 4)
- LRRC46 (leucine rich repeat containing 46)
- DYNLRB2 (dynein light chain roadblock-type 2)
- WDR38 (WD repeat domain 38)
- C11orf16 (chromosome 11 open reading frame 16)
- CFAP45 (cilia and flagella associated protein 45)
- KIAA2012 (KIAA2012)
- DNAI2 (dynein axonemal intermediate chain 2)
- MAP3K19 (mitogen-activated protein kinase kinase kinase 19)
- HOATZ (HOATZ cilia and flagella associated protein)
- CFAP53 (cilia and flagella associated protein 53)
- LDLRAD1 (low density lipoprotein receptor class A domain containing 1)
- LOC102723475 (potassium voltage-gated channel subfamily E regulatory subunit 1B)
- CFAP65 (cilia and flagella associated protein 65)
- CFAP210 (cilia and flagella associated protein 210)
- CFAP43 (cilia and flagella associated protein 43)
- AK7 (adenylate kinase 7)
- CIMIP6 (ciliary microtubule inner protein 6)
- DNAH3 (dynein axonemal heavy chain 3)
- ERICH3 (glutamate rich 3)
- TTC16 (tetratricopeptide repeat domain 16)
- CFAP90 (cilia and flagella associated protein 90)
- DRC2 (dynein regulatory complex subunit 2)
- TMEM231 (transmembrane protein 231)
- CFAP206 (cilia and flagella associated protein 206)
- DNAH12 (dynein axonemal heavy chain 12)
- DNAH6 (dynein axonemal heavy chain 6)
- ANKRD66 (ankyrin repeat domain 66)
- ROPN1L (rhophilin associated tail protein 1 like)
- ODAD1 (outer dynein arm docking complex subunit 1)
- ARMC3 (armadillo repeat containing 3)
- C11orf97 (chromosome 11 open reading frame 97)
- TOGARAM2 (TOG array regulator of axonemal microtubules 2)
- C1orf87 (chromosome 1 open reading frame 87)
- DRC1 (dynein regulatory complex subunit 1)
- DNAH10 (dynein axonemal heavy chain 10)
- CNGA4 (cyclic nucleotide gated channel subunit alpha 4)
- PPIL6 (peptidylprolyl isomerase like 6)
- CIBAR2 (CBY1 interacting BAR domain containing 2)
- CDHR3 (cadherin related family member 3)
- DTHD1 (death domain containing 1)
- C6orf118 (chromosome 6 open reading frame 118)
- ZBBX (zinc finger B-box domain containing)
- SAXO2 (stabilizer of axonemal microtubules 2)
- CIMIP1 (ciliary microtubule inner protein 1)
- CAPSL (calcyphosine like)
- FLACC1 (flagellum associated containing coiled-coil domains 1)
- SCGB1A1 (secretoglobin family 1A member 1)
- TSPAN19 (tetraspanin 19)
- DNAI1 (dynein axonemal intermediate chain 1)
- GAS2L2 (growth arrest specific 2 like 2)
